RCOR1
Homo sapiens, miEAA, TransmiR Transcription factors precursor

microRNAs (338):
hsa-mir-532, hsa-mir-3675, hsa-mir-128-1, hsa-mir-6802, hsa-mir-3181, hsa-mir-548s, hsa-mir-21, hsa-mir-6730, hsa-mir-4729, hsa-mir-4766, hsa-mir-3960, hsa-mir-663a, hsa-mir-4257, hsa-mir-10525, hsa-mir-6843, hsa-mir-12131, hsa-mir-4506, hsa-mir-4654, hsa-mir-11399, hsa-mir-12122, hsa-mir-4524a, hsa-mir-26b, hsa-mir-6741, hsa-mir-3674, hsa-mir-4676,
hsa-mir-3133, hsa-mir-6874, hsa-mir-4438, hsa-mir-5001, hsa-mir-500b, hsa-mir-362, hsa-mir-6866, hsa-mir-4508, hsa-mir-4804, hsa-mir-6796, hsa-mir-1284, hsa-mir-4772, hsa-mir-4435-1, hsa-mir-4276, hsa-mir-6513, hsa-mir-6816, hsa-mir-3134, hsa-mir-6815, hsa-mir-5692c-2, hsa-mir-6849, hsa-mir-3667, hsa-mir-4648, hsa-mir-4440, hsa-mir-6859-3, hsa-mir-1238,
hsa-mir-4757, hsa-mir-6745, hsa-mir-92a-1, hsa-mir-548aa-2, hsa-mir-649, hsa-mir-320b-1, hsa-mir-4706, hsa-mir-583, hsa-mir-6839, hsa-mir-548o-2, hsa-mir-3188, hsa-mir-5571, hsa-mir-24-1, hsa-mir-3922, hsa-mir-6079, hsa-mir-1205, hsa-mir-3143, hsa-mir-548ay, hsa-mir-1249, hsa-mir-33b, hsa-mir-6080, hsa-mir-1302-5, hsa-mir-6803, hsa-mir-3618, hsa-mir-6732,
hsa-mir-6759, hsa-mir-6124, hsa-mir-140, hsa-mir-4487, hsa-mir-335, hsa-mir-4753, hsa-mir-10392, hsa-mir-4513, hsa-mir-6762, hsa-mir-620, hsa-mir-7-3, hsa-mir-4750, hsa-mir-4803, hsa-mir-4492, hsa-mir-3646, hsa-mir-7974, hsa-mir-4690, hsa-mir-591, hsa-mir-6804, hsa-mir-6504, hsa-mir-5690, hsa-mir-1273c, hsa-mir-4741, hsa-mir-4756, hsa-mir-6505,
hsa-mir-3940, hsa-mir-223, hsa-mir-451a, hsa-mir-12118, hsa-mir-4639, hsa-mir-3179-1, hsa-mir-4655, hsa-mir-4776-2, hsa-mir-361, hsa-mir-588, hsa-mir-215, hsa-mir-484, hsa-mir-10395, hsa-mir-548a-3, hsa-mir-7111, hsa-mir-6081, hsa-mir-5707, hsa-mir-218-2, hsa-mir-16-2, hsa-mir-33a, hsa-mir-1271, hsa-mir-3142, hsa-mir-6806, hsa-mir-1207, hsa-mir-6782,
hsa-mir-22, hsa-mir-3189, hsa-mir-153-2, hsa-mir-3686, hsa-mir-1255b-2, hsa-mir-7854, hsa-mir-3130-2, hsa-mir-320b-2, hsa-mir-3128, hsa-mir-1286, hsa-mir-648, hsa-mir-4523, hsa-mir-501, hsa-mir-137, hsa-mir-4484, hsa-mir-10396a, hsa-mir-6508, hsa-mir-6871, hsa-mir-194-1, hsa-mir-6863, hsa-mir-3160-2, hsa-mir-3146, hsa-mir-5009, hsa-mir-6876, hsa-mir-3175,
hsa-mir-5094, hsa-mir-144, hsa-mir-3658, hsa-mir-3121, hsa-mir-17, hsa-mir-5191, hsa-mir-20a, hsa-mir-4677, hsa-mir-3163, hsa-mir-4769, hsa-mir-500a, hsa-mir-502, hsa-mir-6797, hsa-mir-4496, hsa-mir-4653, hsa-mir-3652, hsa-mir-6831, hsa-mir-595, hsa-mir-146a, hsa-mir-10399, hsa-mir-4745, hsa-mir-1538, hsa-mir-5196, hsa-mir-4736, hsa-mir-4435-2,
hsa-mir-3115, hsa-mir-486-1, hsa-mir-6760, hsa-mir-5704, hsa-mir-1253, hsa-mir-4448, hsa-mir-1178, hsa-mir-922, hsa-mir-660, hsa-mir-5697, hsa-mir-4514, hsa-mir-642a, hsa-mir-3194, hsa-mir-6836, hsa-mir-1306, hsa-mir-3615, hsa-mir-18a, hsa-mir-639, hsa-mir-4669, hsa-mir-29b-2, hsa-mir-6132, hsa-mir-3610, hsa-mir-1236, hsa-mir-4252, hsa-mir-4301,
hsa-mir-4761, hsa-mir-4646, hsa-mir-11401, hsa-mir-6738, hsa-mir-3193, hsa-mir-4499, hsa-mir-3198-2, hsa-mir-6801, hsa-mir-29c, hsa-mir-1208, hsa-mir-671, hsa-mir-6775, hsa-mir-4310, hsa-mir-145, hsa-mir-1976, hsa-mir-8055, hsa-mir-9898, hsa-mir-548t, hsa-mir-12136, hsa-mir-2682, hsa-mir-4289, hsa-mir-4489, hsa-mir-1234, hsa-mir-4695, hsa-mir-6510,
hsa-mir-6728, hsa-mir-4658, hsa-mir-6077, hsa-mir-1260b, hsa-mir-6069, hsa-mir-92b, hsa-mir-6853, hsa-mir-1278, hsa-mir-557, hsa-mir-130b, hsa-mir-4688, hsa-mir-8077, hsa-mir-6859-1, hsa-mir-1294, hsa-mir-6731, hsa-mir-601, hsa-mir-6854, hsa-mir-30c-1, hsa-mir-5088, hsa-mir-30e, hsa-mir-641, hsa-mir-4767, hsa-mir-153-1, hsa-mir-6740, hsa-mir-933,
hsa-mir-3662, hsa-mir-4519, hsa-mir-4999, hsa-mir-15b, hsa-mir-1301, hsa-mir-6787, hsa-mir-6769a, hsa-mir-1182, hsa-mir-4485, hsa-mir-2861, hsa-mir-6867, hsa-mir-7112, hsa-mir-4311, hsa-mir-4642, hsa-mir-6878, hsa-mir-3162, hsa-mir-548d-1, hsa-mir-1200, hsa-mir-4479, hsa-mir-27b, hsa-mir-711, hsa-mir-554, hsa-mir-23b, hsa-mir-7161, hsa-mir-1469,
hsa-mir-7844, hsa-mir-3150a, hsa-mir-1224, hsa-mir-6800, hsa-mir-7850, hsa-mir-6777, hsa-mir-4285, hsa-mir-10a, hsa-mir-3191, hsa-mir-4663, hsa-mir-3529, hsa-mir-3648-2, hsa-mir-6766, hsa-mir-32, hsa-mir-6860, hsa-mir-19b-1, hsa-mir-5004, hsa-mir-4458, hsa-mir-6781, hsa-mir-6753, hsa-mir-3684, hsa-mir-4732, hsa-mir-4721, hsa-mir-19a, hsa-mir-4727,
hsa-mir-2278, hsa-mir-4256, hsa-mir-4635, hsa-mir-146b, hsa-mir-626, hsa-mir-548ac, hsa-mir-7106, hsa-mir-4716, hsa-mir-4802, hsa-mir-570, hsa-mir-4720, hsa-mir-3944, hsa-mir-1226, hsa-mir-619, hsa-mir-422a, hsa-mir-126, hsa-mir-4640, hsa-mir-3124, hsa-mir-4511, hsa-mir-3160-1, hsa-mir-760, hsa-mir-330, hsa-mir-1180, hsa-mir-3928, hsa-mir-3945,
hsa-mir-548aw, hsa-mir-1908, hsa-mir-301b, hsa-mir-129-2, hsa-mir-188, hsa-mir-6070, hsa-mir-7150, hsa-mir-4685, hsa-mir-6784, hsa-mir-5698, hsa-mir-26a-1, hsa-mir-589, hsa-mir-3179-4
